endomembrane system
Homo sapiens, Gene Ontology annotations

A collection of membranous structures involved in transport within the cell. The main components of the endomembrane system are endoplasmic reticulum, Golgi bodies, vesicles, cell membrane and nuclear envelope. Members of the endomembrane system pass materials through each other or though the use of vesicles.

Identifier: GO:0012505
Parent terms: is a cellular anatomical structure
Child terms with annotated genes: nuclear envelope (464); endosome (1140); endoplasmic reticulum (2141); Golgi apparatus (1578); clathrin-coated pit (73); transport vesicle (482); secretory granule (926); retromer complex (20); nuclear outer membrane-endoplasmic reticulum membrane network (1317); spine apparatus (4); omegasome (5)
Aspect: cellular component
Further genes annotated only to more specific terms: 4554
Evidence codes: EXP inferred from experiment; IBA biological aspect of ancestor; IDA direct assay; IEA electronic annotation; ISS sequence or structural similarity

Genes annotated directly (34):
- BIK (BCL2 interacting killer): located in, EXP PMID:8816500; IEA
- CCDC25 (coiled-coil domain containing 25): located in, IDA PMID:32528174; IEA
- CD274 (CD274 molecule): located in, EXP PMID:15780196; IEA
- CDAN1 (codanin 1): located in, IDA PMID:21364188
- CHMP1A (charged multivesicular body protein 1A): located in, IDA PMID:11559748
- DNM1L (dynamin 1L): located in, EXP PMID:11514614; EXP PMID:9348079; EXP PMID:9472031; EXP PMID:9570752; 1 more
- GDPD5 (glycerophosphodiester phosphodiesterase domain containing 5): located in, ISS
- ITSN1 (intersectin 1): located in, EXP PMID:11744688; EXP PMID:21712076; IEA
- KRAS (KRas proto-oncogene, GTPase): located in, EXP PMID:29239724; IEA
- LARS1 (leucyl-tRNA synthetase 1): located in, IDA PMID:22424946
- LZTR1 (leucine zipper like post translational regulator 1): located in, IDA PMID:30442762; IDA PMID:30442766; IEA
- MAP1LC3A (microtubule associated protein 1 light chain 3 alpha): located in, EXP PMID:12740394; IEA
- MAP1LC3B (microtubule associated protein 1 light chain 3 beta): located in, EXP PMID:12740394; IEA
- MAP1LC3C (microtubule associated protein 1 light chain 3 gamma): located in, EXP PMID:12740394; IEA
- MCF2L (MCF.2 cell line derived transforming sequence like): located in, EXP PMID:15157669; IDA PMID:15157669; IEA
- MTOR (mechanistic target of rapamycin kinase): located in, IDA PMID:18497260; IDA PMID:22424946
- NBEA (neurobeachin): located in, ISS
- NRBP1 (nuclear receptor binding protein 1): located in, IDA PMID:11956649; IEA
- PDCD1LG2 (programmed cell death 1 ligand 2): located in, EXP PMID:15253154; IEA
- PRKCD (protein kinase C delta): located in, EXP PMID:17303575; IEA
- RAC3 (Rac family small GTPase 3): located in, IDA PMID:11956649; IEA
- RHEB (Ras homolog, mTORC1 binding): is active in, IDA PMID:22002721; IEA | located in, IEA
- RNASEK (ribonuclease K): located in, EXP PMID:26212330; IEA
- RNF167 (ring finger protein 167): located in, EXP PMID:16314844; IEA
- RUFY3 (RUN and FYVE domain containing 3): located in, EXP PMID:20376209; IEA
- SEC23B (SEC23 homolog B, COPII component): located in, IDA PMID:21364188
- SLC26A9 (solute carrier family 26 member 9): located in, EXP PMID:26801567; IEA
- SLC2A10 (solute carrier family 2 member 10): located in, EXP PMID:16550171; IEA
- SLC2A4 (solute carrier family 2 member 4): is active in, IBA | located in, EXP PMID:8300557; ISS; IEA
- SLC6A4 (solute carrier family 6 member 4): located in, EXP PMID:16870614; IDA PMID:17506858; IEA
- SNX18 (sorting nexin 18): located in, EXP PMID:22718350; IEA
- STX12 (syntaxin 12): is active in, IBA | located in, ISS; IEA
- TAAR1 (trace amine associated receptor 1): is active in, IDA PMID:11723224 | located in, EXP PMID:31399635; EXP PMID:36100653; IEA
- TMEM41B (transmembrane protein 41B): located in, EXP PMID:34015269; IEA

Genes annotated directly: is active in, IBA (83):
- RAB43 (RAB43, member RAS oncogene family)
- CLPTM1L (CLPTM1 like)
- RABL2B (RAB, member of RAS oncogene family like 2B)
- TMEM230 (transmembrane protein 230)
- CLPTM1 (CLPTM1 regulator of GABA type A receptor forward trafficking)
- RAB1C (RAB1C, member RAS oncogene family (pseudogene))
- RABL3 (RAB, member of RAS oncogene family like 3)
- STX11 (syntaxin 11)
- TMCC2 (transmembrane and coiled-coil domain family 2)
- RAB6B (RAB6B, member RAS oncogene family)
- RAB21 (RAB21, member RAS oncogene family)
- CYB5D2 (cytochrome b5 domain containing 2)
- RAB1B (RAB1B, member RAS oncogene family)
- RAB28 (RAB28, member RAS oncogene family)
- RABL2A (RAB, member of RAS oncogene family like 2A)
- AGPAT3 (1-acylglycerol-3-phosphate O-acyltransferase 3)
- RAB22A (RAB22A, member RAS oncogene family)
- RAB38 (RAB38, member RAS oncogene family)
- SSR4 (signal sequence receptor subunit 4)
- STX4 (syntaxin 4)
- STX8 (syntaxin 8)
- IFT22 (intraflagellar transport 22)
- TMX4 (thioredoxin related transmembrane protein 4)
- RAB23 (RAB23, member RAS oncogene family)
- VMP1 (vacuole membrane protein 1)
- TMCC1 (transmembrane and coiled-coil domain family 1)
- PGRMC2 (progesterone receptor membrane component 2)
- POGLUT3 (protein O-glucosyltransferase 3)
- RAB6A (RAB6A, member RAS oncogene family)
- AGPAT4 (1-acylglycerol-3-phosphate O-acyltransferase 4)
- PGRMC1 (progesterone receptor membrane component 1)
- STX17 (syntaxin 17)
- POGLUT1 (protein O-glucosyltransferase 1)
- STX16 (syntaxin 16)
- STX6 (syntaxin 6)
- RNF139 (ring finger protein 139)
- LPGAT1 (lysophosphatidylglycerol acyltransferase 1)
- STX1B (syntaxin 1B)
- RAB17 (RAB17, member RAS oncogene family)
- DNAJC1 (DnaJ heat shock protein family (Hsp40) member C1)
- CHID1 (chitinase domain containing 1)
- TMCC3 (transmembrane and coiled-coil domain family 3)
- RAB14 (RAB14, member RAS oncogene family)
- STX7 (syntaxin 7)
- RNF145 (ring finger protein 145)
- RAB32 (RAB32, member RAS oncogene family)
- TSNARE1 (t-SNARE domain containing 1)
- ALG2 (ALG2 alpha-1,3/1,6-mannosyltransferase)
- RAB31 (RAB31, member RAS oncogene family)
- STX5 (syntaxin 5)
- RAB20 (RAB20, member RAS oncogene family)
- TMX1 (thioredoxin related transmembrane protein 1)
- PLD3 (phospholipase D family member 3)
- LCLAT1 (lysocardiolipin acyltransferase 1)
- RAB41 (RAB41, member RAS oncogene family)
- MOSPD2 (motile sperm domain containing 2)
- RAB1A (RAB1A, member RAS oncogene family)
- RAB5C (RAB5C, member RAS oncogene family)
- BPNT2 (3'(2'), 5'-bisphosphate nucleotidase 2)
- LRPAP1 (LDL receptor related protein associated protein 1)
- WLS (Wnt ligand secretion mediator)
- STX1A (syntaxin 1A)
- RAB18 (RAB18, member RAS oncogene family)
- VMA12 (vacuolar ATPase assembly factor VMA12)
- RAB6C (RAB6C, member RAS oncogene family)
- SYVN1 (synoviolin 1)
- NENF (neudesin neurotrophic factor)
- TEX28 (testis expressed 28)
- RAB5B (RAB5B, member RAS oncogene family)
- RAB6D (RAB6D, member RAS oncogene family)
- STX3 (syntaxin 3)
- RAB24 (RAB24, member RAS oncogene family)
- RAB29 (RAB29, member RAS oncogene family)
- STX2 (syntaxin 2)
- FKBP8 (FKBP prolyl isomerase 8)
- CDK5RAP3 (CDK5 regulatory subunit associated protein 3)
- RAB19 (RAB19, member RAS oncogene family)
- POGLUT2 (protein O-glucosyltransferase 2)
- RAB5A (RAB5A, member RAS oncogene family)
- STX10 (syntaxin 10)
- STX19 (syntaxin 19)
- AGPAT5 (1-acylglycerol-3-phosphate O-acyltransferase 5)
- PLD4 (phospholipase D family member 4)

Genes annotated directly: located in, ISS; IEA (11):
CHP1, GABARAP, GRIP1, MAP1LC3B2, MTMR7, PIP5K1C, RNF34, SLC22A3, SLC2A12, SLC50A1, TRARG1

Genes annotated directly: located in, IEA (163):
ABCA3, ADAM15, ANKRD27, AP1B1, AP2B1, AP4S1, ARF1, ARL6IP1, ASPSCR1, ATP10A, ATP10B, ATP10D, ATP11B, ATP2C1, ATP6AP1, ATP6AP1L, ATP8A1, ATP8A2, ATP8B1, ATP8B2, ATP8B3, ATP8B4, ATP9A, ATP9B, ATR,
AVEN, BCL2L11, BCL2L14, CAMK1G, CD1A, CD1B, CD1C, CD1D, CD1E, CDC42EP1, CDC42EP2, CDC42EP3, CDC42EP4, CDC42EP5, CHMP6, CLCN5, CLINT1, CNMD, CPE, CREG1, CREG2, CSH1, CSH2, CSHL1, DMTN,
DNM2, DOCK2, DOCK9, DRD1, ERGIC1, ERGIC2, ERGIC3, FAAH, FAF1, FIBP, FNDC3A, FNDC3B, FRS2, GH1, GH2, GKN1, GOLT1A, GOLT1B, HIP1, HIP1R, ICA1, ICA1L, IGF2R, JAK1, JAK2,
JAK3, JMY, KCNQ1, LAMP3, LAPTM4A, LAPTM4B, LMAN1, LMAN1L, LST1, M6PR, MAL2, MMGT1, MPPE1, MS4A3, NCSTN, NDFIP1, NDFIP2, NHERF1, NHERF2, NOS1, NUCB1, NUCB2, OSBPL5, PALS1, PARD3,
PARD3B, PCSK5, PCSK6, PCSK7, PEF1, PI4KB, PICALM, PIGR, PIP5K1B, PITPNM3, PKN1, PKN3, PLD1, PRKCA, PRKCI, PRKCZ, RAP2A, RAP2B, RAP2C, RAPGEF3, RHBDF1, RHBDF2, RHEBL1, RHOD, RHOF,
RNF128, SEC22B, SFT2D1, SFT2D2, SFT2D3, SIPA1, SLC27A1, SNAP47, SYT7, SYTL3, TGFBRAP1, TM7SF2, TMEM163, TNFRSF17, TOR1A, TOR1AIP1, TOR1AIP2, TOR1B, TOR4A, TRIM23, TXNDC8, UBIAD1, USP32, VAMP5, VAMP7,
VMA22, VPS18, VPS39, VPS45, VTI1A, VTI1B, YIPF1, YIPF2, YIPF4, YIPF5, YIPF7, ZFYVE27, ZNRF4
